GO term: condensed chromosome
Species: Arabidopsis thaliana
Database: Gene Ontology annotations
Description: A highly compacted molecule of DNA and associated proteins resulting in a cytologically distinct structure.
Identifier: GO:0000793
Parent terms: is a chromosome
Child terms with annotated genes: condensed chromosome, centromeric region (37); condensed nuclear chromosome (24); Smc5-Smc6 complex (8)
Aspect: cellular component
Evidence codes: IBA biological aspect of ancestor; IDA direct assay; IEA electronic annotation; IMP mutant phenotype; ISS sequence or structural similarity

Genes annotated directly (12):
- AS1 (myb-like HTH transcriptional regulator family protein): is active in, IBA | located in, IDA PMID:18713400
- ATSMC2 (Structural maintenance of chromosomes (SMC) family protein): is active in, IBA | located in, IEA
- SMC2 (structural maintenance of chromosomes 2): is active in, IBA | located in, IEA
- 3xHMG-box1 (HMG (high mobility group) box protein): colocalizes with, IDA PMID:21781122
- RALFL11 (ralf-like 11): located in, ISS PMID:12611624
- HEB2 (condensin-2 complex subunit H2-like protein): located in, IDA PMID:15883832
- AT1G03290 (ELKS/Rab6-interacting/CAST family protein): is active in, IBA
- 3xHMG-box2 (HMG (high mobility group) box protein): colocalizes with, IDA PMID:21781122
- AT4G14970 (fanconi anemia group D2 protein): is active in, IBA
- EMB2795 (condensin complex subunit): located in, IDA PMID:15883832
- AT1G60460 (uncharacterized protein): is active in, IBA | located in, IMP PMID:26917763
- EMB2656 (ARM repeat superfamily protein): is active in, IBA

Further genes annotated to more specific terms (67):
BUB3.1, MSH5, MRE11, AT4G00525, HPY2, AT1G61000, GIP1, ZCF125, ASY1, AT4G18490, AT3G57060, SMC5, AT4G15890, BUB3.2, ATB' ALPHA, MAD2, AT5G05510, AT1G51130, SMC6A, AT4G24710, SNI1, RAD51, emb1379, AT5G10710, TTN9,
MIM, MOR1, AT3G20760, AT3G10180, AT1G33500, HEI10, BARD1, AT2G33793, AT3G08880, AT3G48210, DMC1, AT1G01715, BUBR1, AT2G04235, ATB' BETA, AT3G57910, AT2G24970, BRCA1, AT1G69400, AT3G23910, EMB3006, MSH4, AT3G60660, RAD50, MAD1,
ZYP1b, AT3G28370, AT5G06590, AT3G27520, PPK1, ZYP1a, RAD9, CENP-C, AT3G54630, AT1G52530, AHP2, MUS81, ATZW10, CUL1, AT2G20635, MIS12, AT3G24255
